Organism: Homo sapiens
Source: HGNC gene groups

Members (24):
ZDHHC15, ZDHHC19, ZDHHC1, ZDHHC14, ZDHHC18, ZDHHC12, ZDHHC7, ZDHHC21, ZDHHC8, ZDHHC13, ZDHHC6, ZDHHC22, ZDHHC2, ZDHHC5, ZDHHC24, ZDHHC16, ZDHHC20, ZDHHC11B, ZDHHC9, ZDHHC4, ZDHHC17, ZDHHC3, ZDHHC23, ZDHHC11

Gene group: Zinc fingers DHHC-type (ZDHHC)
References: PMID:10395086, PMID:28485685, PMID:33878949.
Identifier: HGNC group 76
Parent terms: subgroup of Zinc fingers
